SLC25A29
Homo sapiens, miEAA, miRTarBase mature

microRNAs (4):
- hsa-miR-15a-5p
- hsa-miR-15b-5p
- hsa-miR-195-5p
- hsa-miR-16-5p
